Organism: Homo sapiens
Source: HGNC gene groups

Members (3):
- ADD3
- ADD2
- ADD1

Gene group: Adducin family (ADD)
References: PMID:28490361.
Identifier: HGNC group 2050
